# Sodium EGTA

Organism: Homo sapiens
Source: DSigDB
Evidence: text mining of abstracts

Genes named with it (36):
- ABCA1 (ATP binding cassette subfamily A member 1): PMID 24809798, 24641279, 24598239, 20215102, 24961950
- ADCY8 (adenylate cyclase 8): PMID 24140436, 20675917, 22951624, 23675369, 24934258, 24292505
- ATP1B1 (ATPase Na+/K+ transporting subunit beta 1): PMID 20427623, 22745267, 20035709, 20889978, 22808146, 24239783
- ATP8A2 (ATPase phospholipid transporting 8A2): PMID 21366731, 22974458, 22384937, 20439139, 24601773, 20035709
- AURKB (aurora kinase B): PMID 22439004, 21060254, 23704791, 22940694, 21690189, 24040130
- CACNA1S (calcium voltage-gated channel subunit alpha1 S): PMID 21991526, 21684530, 21633358, 21633358, 24375019, 20215102
- CASP3 (caspase 3): PMID 22366184, 21279332, 19688259, 22405282, 23266505, 21798276
- CAV3 (caveolin 3): PMID 23626738, 24015341, 23928916, 20071512, 19574531
- CSN2 (casein beta): PMID 20496101, 24342687, 23306897, 21464595, 23076563, 21147144
- CYCS (cytochrome c, somatic): PMID 22405282, 21913108, 21865289, 21881674, 24292505
- DDR2 (discoidin domain receptor tyrosine kinase 2): PMID 21651987, 24140436, 20675917, 22951624, 22951624, 24934258
- F9 (coagulation factor IX): PMID 23727811, 23910959, 23232625, 19836451, 21682679, 21865289
- HPD (4-hydroxyphenylpyruvate dioxygenase): PMID 22439004, 21760993, 23943848, 20078882, 25083783, 22964480
- INS (insulin): PMID 23195534, 23702234, 19688259, 24359833, 22289891, 22951624
- KRIT1 (KRIT1 ankyrin repeat containing): PMID 22856685, 21651987, 21766850, 20010694, 22308469, 20141114
- LDHA (lactate dehydrogenase A): PMID 20563579, 23266505, 21682679, 24877848, 24297180
- MAPK3 (mitogen-activated protein kinase 3): PMID 20381461, 20947498, 21125404, 23232625, 23232625, 20377528
- MMP24 (matrix metallopeptidase 24): PMID 20059578, 22289891, 22483847, 20188789, 24613299, 20020199
- MUC7 (mucin 7, secreted): PMID 19664308, 24006777, 20432938, 20138021, 20020199
- OPTN (optineurin): PMID 20840839, 23704791, 21535294, 19836451, 23499943, 24599284
- ORAI1 (ORAI calcium release-activated calcium modulator 1): PMID 22853897, 22984609, 21690189, 24636300, 24636300
- PGP (phosphoglycolate phosphatase): PMID 20359336, 20813128, 24569519, 20491936, 23266505, 23743147
- PRDX2 (peroxiredoxin 2): PMID 20381461, 22751323, 22966160, 20192922, 21454571, 23805043
- PRRT2 (proline rich transmembrane protein 2): PMID 20450878, 22951624, 23608524, 21675954, 21501525, 21879721
- RHO (rhodopsin): PMID 21904797, 24735554, 24838827, 22590627, 24039860, 22391957
- RNASEH2A (ribonuclease H2 subunit A): PMID 23159325, 19837105, 23616010, 23616010, 23616010
- ROCK1 (Rho associated coiled-coil containing protein kinase 1): PMID 22626861, 21998272, 24948271, 21502139, 23676281
- ROS1 (ROS proto-oncogene 1, receptor tyrosine kinase): PMID 22154778, 23608524, 21798276, 23743147, 21501525
- RYR1 (ryanodine receptor 1): PMID 21148431, 20796022, 20921197, 23479744, 22853897, 22853897
- SCD (stearoyl-CoA desaturase): PMID 23575846, 23575846, 22808146, 22984609, 21633358, 23737806
- SLC25A20 (solute carrier family 25 member 20): PMID 20682252, 20449516, 21490209, 20736314, 23035871, 21486773
- SLC7A1 (solute carrier family 7 member 1): PMID 22094966, 22154778, 24801399, 21964737, 21814799, 24125868
- SPARC (secreted protein acidic and cysteine rich): PMID 19931333, 21414124, 22366184, 22098823, 20299403, 19884190
- TNF (tumor necrosis factor): PMID 20599720, 23232625, 23557796, 23830920, 23499943, 20617141
- VTRNA1-1 (vault RNA 1-1): PMID 24838827, 23956783, 23956783, 24147119, 20338827, 23384628
- WDTC1 (WD and tetratricopeptide repeats 1): PMID 20155390, 22155157, 21964737, 22049022, 23958191, 20450878
